congenital hydrocephalus 3
Caenorhabditis elegans, Alliance of Genome Resources disease annotations

A congenital hydrocephalus that has material basis in homozygous mutation in the WDR81 gene on chromosome 17p13.

Identifier: DOID:0070684
Synonyms: Congenital Hydrocephalus 3, with Brain Anomalies; HYC3; HYDROCEPHALUS, NONSYNDROMIC, AUTOSOMAL RECESSIVE 3
Parent terms: is a autosomal recessive disease; is a congenital hydrocephalus
Evidence codes: IEA electronic annotation

Associated genes (1):
- sorf-2 (Suppressor of organelle fusion 2): implicated via orthology, IEA based on WDR81 (Hsa)
